Organism: Saccharomyces cerevisiae S288C
Source: Saccharomyces Genome Database phenotype annotations

Genes whose perturbation gives this phenotype (1):
- SHR3 (Shr3p): unspecified, classical genetics PMID:5541525

Phenotype: utilization of nitrogen source: decreased (valine)
Parent terms: is a utilization of nitrogen source: decreased
